GO term: COPI-coated Golgi to ER transport vesicle
Species: Arabidopsis thaliana
Database: Gene Ontology annotations
Description: A vesicle that mediates transport from the Golgi to the endoplasmic reticulum.
Identifier: GO:0030142
Synonyms: Golgi to endoplasmic reticulum transport vesicle; Golgi to ER constitutive secretory pathway transport vesicle; Golgi-endoplasmic reticulum transport vesicle; Golgi-ER transport vesicle; retrograde transport vesicle
Parent terms: is a transport vesicle; is a COPI-coated vesicle
Aspect: cellular component
Evidence codes: TAS traceable author statement

Genes annotated directly (1):
- AT1G08400 (RINT-1 / TIP-1 family): located in, TAS PMID:23025793
